Organism: Homo sapiens
Source: miEAA, GO Annotations indirect mature

microRNAs (25):
hsa-miR-1-3p, hsa-miR-1193, hsa-miR-128-3p, hsa-miR-16-5p, hsa-miR-18a-3p, hsa-miR-192-3p, hsa-miR-20a-5p, hsa-miR-216a-3p, hsa-miR-2392, hsa-miR-27a-3p, hsa-miR-27b-3p, hsa-miR-3123, hsa-miR-335-5p, hsa-miR-3681-3p, hsa-miR-425-5p, hsa-miR-4311, hsa-miR-4747-5p, hsa-miR-484, hsa-miR-5196-5p, hsa-miR-545-5p, hsa-miR-6077, hsa-miR-615-3p, hsa-miR-6801-5p, hsa-miR-744-5p, hsa-miR-92a-3p

microRNA set: presynaptic endosome (GO:0098830)
